Relations of Saccharomyces cerevisiae SNF8 in curated interaction databases, through Pathway Commons

SNF8 interacts with ADH7 (IntAct) [PMID 16554755]; CCR4 (BioGRID) [PMID 29158339]; OLA1 (IntAct/BioGRID) [PMID 16554755]; SSA1 (IntAct/BioGRID) [PMID 19536198]; SSA2 (IntAct) [PMID 19536198]; VPS24 (IntAct/BioGRID) [PMID 12194858, 23063125]; VPS25 (IntAct/BioGRID) [PMID 11283351, 15086794, 15329733, 15469844, 16554755, 18719252 and 3 more]; VPS28 (IntAct/BioGRID) [PMID 15086794, 16615894, 22579254]; VPS36 (IntAct/BioGRID) [PMID 10688190, 11283351, 15086794, 15329733, 15469844, 16371348 and 4 more].
SNF8 is in a complex with VPS25 (IntAct) [PMID 14681455, 17450176]; VPS36 (IntAct) [PMID 14681455, 17450176].